Organism: Homo sapiens
Source: Harmonizome dataset GeneRIF Biological Term Annotations
Set type: biological term
Association: gene-biological term associations from literature-supported statements describing functions of genes
Measurement: association by literature curation

Genes (44):
ABCB1 ACAT1 ACE2 ADCYAP1 AGER CCN2 CD44 COCH ERBB4 GATA6 HAND2 HAS1 HAS2 HAS3 HOXA1 IL6 IRX4 JAG1 KCNMA1 LEP MAPK1 MC4R MUC16 MYOC NOTCH1
NTRK3 OPTN PLXNA2 PPARG PRKCE PSEN1 RXRA S1PR2 SCN5A SEMA3C SMAD7 SPARC TBX3 TNC TOR1A VCAN VEGFA VIP VWF

Gene list: outflow
